propionyl-CoA:succinate CoA-transferase activity
Escherichia coli K-12, Gene Ontology annotations

Catalysis of the reaction: succinate + propionyl-CoA = succinyl-CoA + propionate.

Identifier: GO:0043821
Synonyms: propionyl-CoA succinate CoA-transferase activity; propionyl-CoA:succinate CoA transferase activity
Parent terms: is a CoA-transferase activity
Aspect: molecular function
Evidence codes: IDA direct assay; IEA electronic annotation

Genes annotated directly (1):
- scpC (propionyl-CoA:succinate CoA transferase): enables, IDA PMID:10769117; IEA
